Disease: neuroaxonal dystrophy
Species: Homo sapiens
Database: Alliance of Genome Resources disease annotations
Description: A nonspecific term referring both to the pathologic finding of swelling of distal portions of axons in the brain and to disorders which feature this finding. Neuroaxonal dystrophy is seen in various genetic diseases, vitamin deficiencies, and aging. Infantile neuroaxonal dystrophy is an autosomal recessive disease characterized by arrested psychomotor development at 6 months to 2 years of age, ataxia, brain stem dysfunction, and quadriparesis. Juvenile and adult forms also occur. Pathologic findings include brain atrophy and widespread accumulation of axonal spheroids throughout the neuroaxis, peripheral nerves, and dental pulp. (From Davis & Robertson, Textbook of Neuropathology, 2nd ed, p927)
Identifier: DOID:2367
Synonyms: adult neuroaxonal dystrophy; juvenile neuroaxonal dystrophy; late infantile neuroaxonal dystrophy; neuroaxonal dystrophies
Parent terms: is a cerebral degeneration
Child terms with annotated genes: cerebral folate receptor alpha deficiency (1); CSF1R-related brain malformation and osteopetrosis (1); TANGO2-related metabolic encephalopathy and arrythmias (1); neurodegeneration with brain iron accumulation (20); Schindler disease type 1 (1)
Evidence codes: IAGP association of genotype and phenotype; IEA electronic annotation

Associated genes (3):
- PLA2G6 (phospholipase A2 group VI): implicated, IAGP PMID:17033970; IAGP PMID:19138334
- BORCS7 (BLOC-1 related complex subunit 7): implicated via orthology, IEA based on Borcs7 (Mmu)
- NAGA (alpha-N-acetylgalactosaminidase): implicated, IAGP PMID:2243144

Further genes annotated to more specific terms (22):
- COASY (Coenzyme A synthase)
- CRAT (carnitine O-acetyltransferase)
- FTL (ferritin light chain)
- DCAKD (dephospho-CoA kinase domain containing)
- PANK1 (pantothenate kinase 1)
- SNCA (synuclein alpha)
- REPS1 (RALBP1 associated Eps domain containing 1)
- WIPI1 (WD repeat domain, phosphoinositide interacting 1)
- SNCB (synuclein beta)
- NDUFAB1 (NADH:ubiquinone oxidoreductase subunit AB1)
- C19orf12 (chromosome 19 open reading frame 12)
- SNCG (synuclein gamma)
- PPCDC (phosphopantothenoylcysteine decarboxylase)
- WIPI2 (WD repeat domain, phosphoinositide interacting 2)
- FOLR1 (folate receptor alpha)
- CSF1R (colony stimulating factor 1 receptor)
- PANK4 (pantothenate kinase 4 (inactive))
- TANGO2 (transport and golgi organization 2 homolog)
- WDR45 (WD repeat domain 45)
- PANK3 (pantothenate kinase 3)
- PANK2 (pantothenate kinase 2)
- FTH1 (ferritin heavy chain 1)
